Set: regulation of protein kinase a signaling
Species: Homo sapiens
Database: Harmonizome dataset GO Biological Process Annotations
Description: Any process that modulates the rate, frequency, or extent of protein kinase A signaling. PKA signaling is the series of reactions, mediated by the intracellular serine/threonine kinase protein kinase A, which occurs as a result of a single trigger reaction or compound. (Gene Ontology, GO_0010738)
Link: http://amigo.geneontology.org/amigo/term/GO:0010738
Set type: biological process
Association: gene-biological process associations from curated gene annotations
Measurement: association by literature curation

Genes (17):
ADIPOQ, AIP, AKAP11, AKAP12, AKAP3, AKAP4, AKAP5, AKAP6, GRIN2B, LRRK2, MC1R, MIF, PDE10A, PDE4A, PDE4D, PJA2, SPHKAP
